# protein import into mitochondrial matrix (GO:0030150)

Organism: Homo sapiens
Source: miEAA, GO Annotations indirect mature

microRNAs (460):
hsa-let-7a-5p hsa-let-7b-5p hsa-let-7c-5p hsa-let-7d-5p hsa-let-7e-5p hsa-let-7f-5p hsa-let-7g-5p hsa-let-7i-5p hsa-miR-106a-3p hsa-miR-106a-5p hsa-miR-106b-5p hsa-miR-10a-5p hsa-miR-10b-5p hsa-miR-1182 hsa-miR-1193 hsa-miR-1199-5p hsa-miR-1207-5p hsa-miR-122-5p hsa-miR-1224-3p hsa-miR-1225-3p hsa-miR-1233-3p hsa-miR-1233-5p hsa-miR-1245a hsa-miR-1245b-3p hsa-miR-1249-5p
hsa-miR-1257 hsa-miR-125a-3p hsa-miR-125b-5p hsa-miR-1260a hsa-miR-1260b hsa-miR-1267 hsa-miR-1268a hsa-miR-1268b hsa-miR-1273h-5p hsa-miR-1277-5p hsa-miR-128-3p hsa-miR-129-5p hsa-miR-1290 hsa-miR-1293 hsa-miR-1295b-3p hsa-miR-1296-5p hsa-miR-1304-3p hsa-miR-1306-3p hsa-miR-130a-3p hsa-miR-130b-3p hsa-miR-130b-5p hsa-miR-135b-3p hsa-miR-143-5p hsa-miR-148b-3p hsa-miR-149-3p
hsa-miR-149-5p hsa-miR-150-5p hsa-miR-155-5p hsa-miR-16-2-3p hsa-miR-16-5p hsa-miR-17-5p hsa-miR-1827 hsa-miR-186-3p hsa-miR-18a-5p hsa-miR-18b-5p hsa-miR-1908-5p hsa-miR-1911-5p hsa-miR-1915-5p hsa-miR-192-5p hsa-miR-193a-5p hsa-miR-193b-3p hsa-miR-195-3p hsa-miR-196a-5p hsa-miR-196b-5p hsa-miR-197-3p hsa-miR-200a-5p hsa-miR-200b-5p hsa-miR-202-3p hsa-miR-203b-3p hsa-miR-20a-5p
hsa-miR-20b-5p hsa-miR-21-5p hsa-miR-2116-5p hsa-miR-215-5p hsa-miR-216a-3p hsa-miR-22-5p hsa-miR-221-3p hsa-miR-221-5p hsa-miR-222-3p hsa-miR-224-5p hsa-miR-2392 hsa-miR-24-3p hsa-miR-25-5p hsa-miR-27a-3p hsa-miR-27b-3p hsa-miR-2909 hsa-miR-296-5p hsa-miR-29c-3p hsa-miR-301a-3p hsa-miR-301b-3p hsa-miR-302a-3p hsa-miR-302b-3p hsa-miR-302c-3p hsa-miR-302d-3p hsa-miR-302e
hsa-miR-30a-5p hsa-miR-30b-3p hsa-miR-30c-1-3p hsa-miR-30c-2-3p hsa-miR-3121-3p hsa-miR-3124-3p hsa-miR-3125 hsa-miR-3135b hsa-miR-3136-3p hsa-miR-3141 hsa-miR-3151-5p hsa-miR-3155a hsa-miR-3155b hsa-miR-3161 hsa-miR-3165 hsa-miR-3167 hsa-miR-3176 hsa-miR-3187-3p hsa-miR-3190-3p hsa-miR-3202 hsa-miR-324-3p hsa-miR-324-5p hsa-miR-328-3p hsa-miR-329-3p hsa-miR-330-3p
hsa-miR-331-3p hsa-miR-339-5p hsa-miR-342-3p hsa-miR-34a-5p hsa-miR-3605-5p hsa-miR-3610 hsa-miR-362-3p hsa-miR-363-5p hsa-miR-3650 hsa-miR-3652 hsa-miR-3658 hsa-miR-3663-5p hsa-miR-3665 hsa-miR-3666 hsa-miR-367-5p hsa-miR-3672 hsa-miR-3680-3p hsa-miR-3681-3p hsa-miR-3689a-3p hsa-miR-3689b-3p hsa-miR-3689c hsa-miR-3689d hsa-miR-370-5p hsa-miR-372-3p hsa-miR-373-3p
hsa-miR-375-3p hsa-miR-378a-5p hsa-miR-3908 hsa-miR-3916 hsa-miR-3921 hsa-miR-3922-3p hsa-miR-3926 hsa-miR-3934-5p hsa-miR-3941 hsa-miR-3942-5p hsa-miR-410-3p hsa-miR-4255 hsa-miR-4257 hsa-miR-4273 hsa-miR-4278 hsa-miR-4293 hsa-miR-4295 hsa-miR-4300 hsa-miR-4303 hsa-miR-431-5p hsa-miR-4316 hsa-miR-4326 hsa-miR-4421 hsa-miR-4430 hsa-miR-4433a-5p
hsa-miR-4435 hsa-miR-4437 hsa-miR-4453 hsa-miR-4458 hsa-miR-4464 hsa-miR-4483 hsa-miR-4490 hsa-miR-4496 hsa-miR-4499 hsa-miR-449b-3p hsa-miR-4500 hsa-miR-450b-5p hsa-miR-4510 hsa-miR-4512 hsa-miR-4517 hsa-miR-4523 hsa-miR-4524a-3p hsa-miR-4524b-3p hsa-miR-4533 hsa-miR-4538 hsa-miR-454-3p hsa-miR-4635 hsa-miR-4640-5p hsa-miR-4645-5p hsa-miR-4649-3p
hsa-miR-4653-5p hsa-miR-466 hsa-miR-4663 hsa-miR-4672 hsa-miR-4673 hsa-miR-4677-3p hsa-miR-4677-5p hsa-miR-4679 hsa-miR-4680-5p hsa-miR-4684-5p hsa-miR-4685-5p hsa-miR-4695-3p hsa-miR-4697-3p hsa-miR-4701-5p hsa-miR-4703-5p hsa-miR-4710 hsa-miR-4716-3p hsa-miR-4721 hsa-miR-4726-5p hsa-miR-4728-5p hsa-miR-4735-3p hsa-miR-4736 hsa-miR-4738-3p hsa-miR-4747-3p hsa-miR-4747-5p
hsa-miR-4748 hsa-miR-4753-3p hsa-miR-4755-3p hsa-miR-4757-5p hsa-miR-4763-3p hsa-miR-4766-3p hsa-miR-4772-3p hsa-miR-4777-5p hsa-miR-4779 hsa-miR-4803 hsa-miR-484 hsa-miR-486-3p hsa-miR-497-3p hsa-miR-5008-5p hsa-miR-501-3p hsa-miR-5011-5p hsa-miR-502-3p hsa-miR-502-5p hsa-miR-503-5p hsa-miR-504-3p hsa-miR-507 hsa-miR-5087 hsa-miR-5088-5p hsa-miR-513a-5p hsa-miR-515-5p
hsa-miR-5186 hsa-miR-518d-5p hsa-miR-518e-5p hsa-miR-518f-5p hsa-miR-5195-5p hsa-miR-5196-5p hsa-miR-5197-3p hsa-miR-5197-5p hsa-miR-519a-5p hsa-miR-519b-5p hsa-miR-519c-5p hsa-miR-519d-3p hsa-miR-519d-5p hsa-miR-519e-5p hsa-miR-520a-3p hsa-miR-520b-3p hsa-miR-520c-3p hsa-miR-520c-5p hsa-miR-520d-3p hsa-miR-520e-3p hsa-miR-520g-3p hsa-miR-520g-5p hsa-miR-520h hsa-miR-522-5p hsa-miR-523-5p
hsa-miR-526a-5p hsa-miR-526b-3p hsa-miR-544b hsa-miR-548a-5p hsa-miR-548aa hsa-miR-548ab hsa-miR-548ac hsa-miR-548ad-5p hsa-miR-548ae-5p hsa-miR-548ak hsa-miR-548am-5p hsa-miR-548ap-3p hsa-miR-548ap-5p hsa-miR-548aq-5p hsa-miR-548ar-5p hsa-miR-548as-5p hsa-miR-548at-3p hsa-miR-548au-5p hsa-miR-548ay-3p hsa-miR-548ay-5p hsa-miR-548az-5p hsa-miR-548b-5p hsa-miR-548bb-3p hsa-miR-548bb-5p hsa-miR-548c-5p
hsa-miR-548d-3p hsa-miR-548d-5p hsa-miR-548h-3p hsa-miR-548h-5p hsa-miR-548i hsa-miR-548j-5p hsa-miR-548n hsa-miR-548o-5p hsa-miR-548s hsa-miR-548t-3p hsa-miR-548t-5p hsa-miR-548w hsa-miR-548y hsa-miR-548z hsa-miR-557 hsa-miR-5579-3p hsa-miR-5580-3p hsa-miR-5586-5p hsa-miR-5589-3p hsa-miR-559 hsa-miR-5591-5p hsa-miR-5680 hsa-miR-5690 hsa-miR-5693 hsa-miR-5695
hsa-miR-5698 hsa-miR-5699-3p hsa-miR-574-5p hsa-miR-580-3p hsa-miR-580-5p hsa-miR-582-3p hsa-miR-588 hsa-miR-590-5p hsa-miR-593-3p hsa-miR-593-5p hsa-miR-595 hsa-miR-599 hsa-miR-603 hsa-miR-6073 hsa-miR-6089 hsa-miR-6090 hsa-miR-6125 hsa-miR-6127 hsa-miR-6129 hsa-miR-6130 hsa-miR-6131 hsa-miR-6133 hsa-miR-615-3p hsa-miR-615-5p hsa-miR-621
hsa-miR-624-5p hsa-miR-625-5p hsa-miR-628-5p hsa-miR-640 hsa-miR-6499-3p hsa-miR-6508-3p hsa-miR-652-3p hsa-miR-655-5p hsa-miR-657 hsa-miR-658 hsa-miR-663a hsa-miR-665 hsa-miR-668-3p hsa-miR-670-3p hsa-miR-6721-5p hsa-miR-6726-5p hsa-miR-6732-3p hsa-miR-6732-5p hsa-miR-6736-3p hsa-miR-6744-3p hsa-miR-6745 hsa-miR-6748-5p hsa-miR-6751-3p hsa-miR-6756-5p hsa-miR-6760-5p
hsa-miR-6762-5p hsa-miR-6766-5p hsa-miR-6768-5p hsa-miR-6769a-5p hsa-miR-6769b-5p hsa-miR-6778-3p hsa-miR-6778-5p hsa-miR-6779-5p hsa-miR-6780a-5p hsa-miR-6785-5p hsa-miR-6787-3p hsa-miR-6787-5p hsa-miR-6788-5p hsa-miR-6790-3p hsa-miR-6794-5p hsa-miR-6795-5p hsa-miR-6797-5p hsa-miR-6798-5p hsa-miR-6799-5p hsa-miR-6805-5p hsa-miR-6812-3p hsa-miR-6818-3p hsa-miR-6821-3p hsa-miR-6825-5p hsa-miR-6827-5p
hsa-miR-6837-5p hsa-miR-6841-3p hsa-miR-6843-3p hsa-miR-6845-5p hsa-miR-6847-5p hsa-miR-6848-3p hsa-miR-6859-5p hsa-miR-6864-3p hsa-miR-6867-5p hsa-miR-6878-3p hsa-miR-6882-5p hsa-miR-6883-5p hsa-miR-6887-5p hsa-miR-6890-3p hsa-miR-6890-5p hsa-miR-6894-5p hsa-miR-6895-3p hsa-miR-6895-5p hsa-miR-7-1-3p hsa-miR-7-2-3p hsa-miR-7-5p hsa-miR-7106-5p hsa-miR-7113-5p hsa-miR-7150 hsa-miR-7155-3p
hsa-miR-7158-3p hsa-miR-7158-5p hsa-miR-7160-3p hsa-miR-7160-5p hsa-miR-7162-3p hsa-miR-758-3p hsa-miR-760 hsa-miR-764 hsa-miR-7704 hsa-miR-7855-5p hsa-miR-7977 hsa-miR-802 hsa-miR-8055 hsa-miR-8056 hsa-miR-8062 hsa-miR-8068 hsa-miR-8070 hsa-miR-8073 hsa-miR-8077 hsa-miR-8079 hsa-miR-8485 hsa-miR-873-5p hsa-miR-876-5p hsa-miR-887-5p hsa-miR-889-3p
hsa-miR-890 hsa-miR-891a-3p hsa-miR-920 hsa-miR-92a-2-5p hsa-miR-93-3p hsa-miR-93-5p hsa-miR-935 hsa-miR-95-5p hsa-miR-9500 hsa-miR-98-5p
